Organism: Mus musculus
Source: miEAA, GO Annotations indirect mature

microRNAs (6):
mmu-miR-541-5p, mmu-miR-328-3p, mmu-miR-495-3p, mmu-miR-1192, mmu-miR-17-5p, mmu-miR-5110

microRNA set: microtubule stabilizing activity (GO:0140778)
